Relations of Homo sapiens CDKN1C in curated interaction databases, through Pathway Commons

CDKN1C interacts with AKT1 (BioGRID) [PMID 23421998]; ASCL1 (BioGRID) [PMID 19590511]; CCNA2 (IntAct/BioGRID) [PMID 12947099, 26186194, 26496610, 28514442, 33961781]; CCNB1 (BioGRID) [PMID 30674583, 33961781]; CCNB2 (BioGRID) [PMID 33961781]; CCND1 (IntAct/BioGRID) [PMID 10713702, 10764802, 28514442, 33961781, 34591642]; CCND2 (IntAct/BioGRID) [PMID 26186194, 28514442, 33961781]; CCND3 (IntAct/BioGRID) [PMID 26186194, 28514442, 33961781, 34591612]; CCNE2 (IntAct/BioGRID/HPRD) [PMID 9840943]; CDK1 (IntAct/BioGRID) [PMID 26186194, 28514442, 33961781]; CDK2 (IntAct/BioGRID) [PMID 23455922, 23602568, 25852190, 26186194, 26496610, 28514442 and 1 more]; CDK3 (IntAct/BioGRID) [PMID 26186194, 28514442, 33961781]; CDK4 (IntAct/BioGRID/HPRD) [PMID 9106657, 10713702, 33961781]; CDK6 (IntAct/BioGRID) [PMID 26186194, 28514442, 33961781]; CDK7 (BioGRID) [PMID 20106982]; CDK9 (BioGRID) [PMID 20106982]; CDKN2A (BioGRID) [PMID 20106982]; COPS5 (BioGRID) [PMID 26606000]; E2F1 (BioGRID) [PMID 20106982]; E2F3 (BioGRID) [PMID 20106982]; FBXL12 (IntAct/BioGRID/HPRD) [PMID 18660753]; FBXO22 (BioGRID) [PMID 36127346]; FKBP6 (BioGRID) [PMID 33961781]; LIMK1 (BioGRID/HPRD) [PMID 14530263]; MCM7 (IntAct) [PMID 16289477].
CDKN1C interacts with MYBL2 (BioGRID) [PMID 12947099]; MYOD1 (BioGRID/HPRD) [PMID 10764802]; NEUROD1 (BioGRID) [PMID 19590511]; NEUROD6 (BioGRID) [PMID 19590511]; NR4A2 (HPRD) [PMID 14671317]; PCNA (IntAct/BioGRID/HPRD) [PMID 9465025, 22634751]; POLR2A (BioGRID) [PMID 20106982]; RB1 (BioGRID) [PMID 10486249]; RBL1 (BioGRID) [PMID 12947099]; SKP2 (BioGRID/HPRD) [PMID 12925736, 19686743]; TP53 (BioGRID) [PMID 12665691]; VHL (BioGRID) [PMID 28425505].